Organism: Homo sapiens
Source: Enrichr library Rare Diseases AutoRIF Gene Lists
Set type: genes associated with a disease
Resource: https://amp.pharm.mssm.edu/geneshot/

Genes (9):
FLT3, ZIC2, CEBPZ, BCOR, SPRY2, ASXL1, SRSF2, ELN, RUNX1

Set: Chromosome 13p duplication
